microRNA set: calcium-dependent self proteolysis (GO:1990092)
Species: Homo sapiens
Database: miEAA, GO Annotations indirect mature

microRNAs (1):
- hsa-miR-544a
